# positive regulation of T-helper 1 type immune response

Organism: Macaca mulatta
Source: Gene Ontology annotations
Aspect: biological process
Evidence codes: IBA biological aspect of ancestor; IEA electronic annotation

Any process that activates or increases the frequency, rate, or extent of a T-helper 1 type immune response.

Genes annotated directly (1):
- IL23A (interleukin 23 subunit alpha): involved in, IBA; IEA

Genes annotated directly: involved in, IEA (6):
- IL12B (interleukin 12B)
- IL23R (interleukin 23 receptor)
- IL12RB1 (interleukin 12 receptor subunit beta 1)
- PLA2G4A (phospholipase A2 group IVA)
- NLRP10 (NLR family pyrin domain containing 10)
- CCR2 (C-C motif chemokine receptor 2)

Further genes annotated to more specific terms (5):
- IL18 (interleukin 18)
- IL18R1 (interleukin 18 receptor 1)
- IL1B (interleukin 1 beta)
- IL1R1 (interleukin 1 receptor type 1)
- TBX21 (T-box transcription factor 21)

Identifier: GO:0002827
Synonyms: up regulation of T-helper 1 type immune response; up-regulation of T-helper 1 type immune response; upregulation of T-helper 1 type immune response
Parent terms: is a positive regulation of adaptive immune response based on somatic recombination of immune receptors built from immunoglobulin superfamily domains; is a regulation of T-helper 1 type immune response
Regulates: positively regulates T-helper 1 type immune response
Child terms with annotated genes: positive regulation of T-helper 1 cell cytokine production (5)
